Organism: Pseudomonas aeruginosa PAO1
Source: iModulonDB, dataset precise411
Method: independent component analysis of an RNA expression compendium
Expression variance explained: 1.25%

Member genes:
- mexB (PA0426): multidrug resistance protein MexB [Defense mechanisms]
- oprM (PA0427): outer membrane protein OprM [Cell wall/membrane/envelope biogenesis]
- PA1137: oxidoreductase [Energy production and conversion]
- PA1202: hydrolase [Secondary metabolites biosynthesis, transport, and catabolism]
- PA2018: multidrug efflux protein [Intracellular trafficking, secretion, and vesicular transport]
- PA2019: multidrug efflux lipoprotein [Cell wall/membrane/envelope biogenesis]
- dsbG (PA2476): thiol:disulfide interchange protein DsbG [Post-translational modification, protein turnover,and chaperones]
- PA2477: thiol:disulfide interchange protein [Energy production and conversion]
- PA2478: thiol:disulfide interchange protein DsbD [Energy production and conversion]
- PA2481: hypothetical protein [Energy production and conversion]
- PA2482: cytochrome C [Energy production and conversion]
- PA2483: hypothetical protein [Energy production and conversion]
- PA2484: hypothetical protein [Transcription]
- PA2485: hypothetical protein
- PA2486: hypothetical protein
- PA2487: hypothetical protein
- PA2488: transcriptional regulator [Transcription]
- PA2489: transcriptional regulator [Transcription]
- PA2490: hypothetical protein [Carbohydrate transport and metabolism]
- mexS (PA2491): oxidoreductase [Energy production and conversion]
- mexT (PA2492): transcriptional regulator MexT [Transcription]
- mexE (PA2493): resistance-nodulation-cell division (RND) multidrug efflux membrane fusion protein MexE [Cell wall/membrane/envelope biogenesis]
- mexF (PA2494): resistance-nodulation-cell division (RND) multidrug efflux transporter MexF [Intracellular trafficking, secretion, and vesicular transport]
- oprN (PA2495): multidrug efflux outer membrane protein OprN [Cell wall/membrane/envelope biogenesis]
- PA2506: hypothetical protein
- truA (PA3114): tRNA pseudouridine synthase A [Translation, ribosomal structure and biogenesis]
- mexD (PA4598): resistance-nodulation-cell division (RND) multidrug efflux transporter MexD [Intracellular trafficking, secretion, and vesicular transport]

iModulon: MexS-1 iModulon
Regulator: MexS or MexZ
Function: RND efflux pump
Category: Antibiotic Resistance
Overlap with the known regulon: precision 19%, recall 100%
